Organism: Homo sapiens
Source: DSigDB
Evidence: approved drug, PubChem bioassay activity

Targets (5):
- CHRM1 (cholinergic receptor muscarinic 1): Ki 0.0014 uM
- CHRM2 (cholinergic receptor muscarinic 2): Ki 0.0027 uM; Ki 0.004 uM
- CHRM3 (cholinergic receptor muscarinic 3): Ki 0.0032 uM; Ki 0.0036 uM
- CHRM4 (cholinergic receptor muscarinic 4): Ki 0.0031 uM
- CHRM5 (cholinergic receptor muscarinic 5): Ki 0.0022 uM

Compound: tolterodine
